Organism: Homo sapiens
Source: Harmonizome dataset GO Biological Process Annotations 2015
Set type: biological process

Genes (121):
- B4GALT3 (beta-1,4-galactosyltransferase 3)
- GLCE (glucuronic acid epimerase)
- TGFB1 (transforming growth factor beta 1)
- CHSY1 (chondroitin sulfate synthase 1)
- B4GALT6 (beta-1,4-galactosyltransferase 6)
- CHST1 (carbohydrate sulfotransferase 1)
- NDST2 (N-deacetylase and N-sulfotransferase 2)
- B4GALT1 (beta-1,4-galactosyltransferase 1)
- KERA (keratocan)
- GLB1 (galactosidase beta 1)
- AKT1 (AKT serine/threonine kinase 1)
- B4GALT5 (beta-1,4-galactosyltransferase 5)
- AGRN (agrin)
- FMOD (fibromodulin)
- HGF (hepatocyte growth factor)
- GPC6 (glypican 6)
- ABCC5 (ATP binding cassette subfamily C member 5)
- XYLT1 (xylosyltransferase 1)
- SPOCK2 (SPARC (osteonectin), cwcv and kazal like domains proteoglycan 2)
- CHST12 (carbohydrate sulfotransferase 12)
- HMMR (hyaluronan mediated motility receptor)
- ITIH4 (inter-alpha-trypsin inhibitor heavy chain 4)
- CHST5 (carbohydrate sulfotransferase 5)
- SDC4 (syndecan 4)
- IDS (iduronate 2-sulfatase)
- B4GALT2 (beta-1,4-galactosyltransferase 2)
- CHST3 (carbohydrate sulfotransferase 3)
- NDST3 (N-deacetylase and N-sulfotransferase 3)
- ITIH5 (inter-alpha-trypsin inhibitor heavy chain 5)
- B3GNT7 (UDP-GlcNAc:betaGal beta-1,3-N-acetylglucosaminyltransferase 7)
- ANGPT1 (angiopoietin 1)
- ST3GAL3 (ST3 beta-galactoside alpha-2,3-sialyltransferase 3)
- STAB2 (stabilin 2)
- LYVE1 (lymphatic vessel endothelial hyaluronan receptor 1)
- HYAL1 (hyaluronidase 1)
- CSPG5 (chondroitin sulfate proteoglycan 5)
- GPC4 (glypican 4)
- DSEL (dermatan sulfate epimerase like)
- NDNF (neuron derived neurotrophic factor)
- CHP1 (calcineurin like EF-hand protein 1)
- B3GAT2 (beta-1,3-glucuronyltransferase 2)
- LUM (lumican)
- EGFLAM (EGF like, fibronectin type III and laminin G domains)
- B4GALT7 (beta-1,4-galactosyltransferase 7)
- HEXB (hexosaminidase subunit beta)
- GPC1 (glypican 1)
- CHST7 (carbohydrate sulfotransferase 7)
- FGF2 (fibroblast growth factor 2)
- ARSB (arylsulfatase B)
- NDST4 (N-deacetylase and N-sulfotransferase 4)
- CHSY3 (chondroitin sulfate synthase 3)
- B3GNT1
- SDC3 (syndecan 3)
- XYLT2 (xylosyltransferase 2)
- DCN (decorin)
- BPNT2 (3'(2'), 5'-bisphosphate nucleotidase 2)
- CHST6 (carbohydrate sulfotransferase 6)
- ITIH2 (inter-alpha-trypsin inhibitor heavy chain 2)
- GPC2 (glypican 2)
- MAMDC2 (MAM domain containing 2)
- CEMIP (cell migration inducing hyaluronidase 1)
- PRELP (proline and arginine rich end leucine rich repeat protein)
- DSE (dermatan sulfate epimerase)
- B3GNT2 (UDP-GlcNAc:betaGal beta-1,3-N-acetylglucosaminyltransferase 2)
- HAS2 (hyaluronan synthase 2)
- SLC9A1 (solute carrier family 9 member A1)
- B3GAT3 (beta-1,3-glucuronyltransferase 3)
- GPC5 (glypican 5)
- OGN (osteoglycin)
- CHST13 (carbohydrate sulfotransferase 13)
- CHST2 (carbohydrate sulfotransferase 2)
- HYAL2 (hyaluronidase 2)
- IL15 (interleukin 15)
- CHST15 (carbohydrate sulfotransferase 15)
- GUSB (glucuronidase beta)
- CD44 (CD44 molecule (IN blood group))
- CHPF2 (chondroitin polymerizing factor 2)
- SLC35D2 (solute carrier family 35 member D2)
- B3GAT1 (beta-1,3-glucuronyltransferase 1)
- ITIH1 (inter-alpha-trypsin inhibitor heavy chain 1)
- UST (uronyl 2-sulfotransferase)
- HEXA (hexosaminidase subunit alpha)
- B3GNT4 (UDP-GlcNAc:betaGal beta-1,3-N-acetylglucosaminyltransferase 4)
- B3GNT3 (UDP-GlcNAc:betaGal beta-1,3-N-acetylglucosaminyltransferase 3)
- CHST14 (carbohydrate sulfotransferase 14)
- HYAL4 (hyaluronidase 4)
- ST3GAL2 (ST3 beta-galactoside alpha-2,3-sialyltransferase 2)
- SPOCK3 (SPARC (osteonectin), cwcv and kazal like domains proteoglycan 3)
- CSGALNACT1 (chondroitin sulfate N-acetylgalactosaminyltransferase 1)
- SDC1 (syndecan 1)
- GALNS (galactosamine (N-acetyl)-6-sulfatase)
- GNS (glucosamine (N-acetyl)-6-sulfatase)
- BCAN (brevican)
- CHST11 (carbohydrate sulfotransferase 11)
- NCAN (neurocan)
- CHPF (chondroitin polymerizing factor)
- ST3GAL1 (ST3 beta-galactoside alpha-2,3-sialyltransferase 1)
- HAS3 (hyaluronan synthase 3)
- VCAN (versican)
- CSPG4 (chondroitin sulfate proteoglycan 4)
- SDC2 (syndecan 2)
- GXYLT1 (glucoside xylosyltransferase 1)
- ITIH3 (inter-alpha-trypsin inhibitor heavy chain 3)
- ST3GAL4 (ST3 beta-galactoside alpha-2,3-sialyltransferase 4)
- HAS1 (hyaluronan synthase 1)
- IL1B (interleukin 1 beta)
- NDST1 (N-deacetylase and N-sulfotransferase 1)
- HYAL3 (hyaluronidase 3)
- ST3GAL6 (ST3 beta-galactoside alpha-2,3-sialyltransferase 6)
- HSPG2 (heparan sulfate proteoglycan 2)
- SLC35D1 (solute carrier family 35 member D1)
- IDUA (alpha-L-iduronidase)
- PIM1 (Pim-1 proto-oncogene, serine/threonine kinase)
- B4GALT4 (beta-1,4-galactosyltransferase 4)
- OMD (osteomodulin)
- CSGALNACT2 (chondroitin sulfate N-acetylgalactosaminyltransferase 2)
- BGN (biglycan)
- ITIH6 (inter-alpha-trypsin inhibitor heavy chain family member 6)
- CHST9 (carbohydrate sulfotransferase 9)
- B3GALT6 (beta-1,3-galactosyltransferase 6)
- GPC3 (glypican 3)

Set: mucopolysaccharide metabolic process
The chemical reactions and pathways involving mucopolysaccharide. (Gene Ontology, GO_1903510)
Link: http://amigo.geneontology.org/amigo/term/GO:1903510
